Set: regulation of mitotic sister chromatid separation (GO:0010965)
Species: Drosophila melanogaster
Database: FlyEnrichr library GO Biological Process GeneRIF Predicted zscore
Set type: genes predicted for the term from their co-expression with genes already linked to it

Genes (9):
Ran, ball, dnk, Pbp49, His2Av, Ote, Tbp, CycD, dup
